Organism: Homo sapiens
Source: Harmonizome dataset Sanger Dependency Map Cancer Cell Line Proteomics
Set type: cell line
Association: gene-cell line associations by differential expression of genes across cell lines
Measurement: protein expression by mass spectrometry

Higher abundance (99):
ABHD12, ACP6, AGRN, ANKFY1, ARF6, ARHGAP5, ASPH, AUH, BSG, CCDC47, CD276, CHD1L, CHD2, CIB1, CISD2, CTDSP1, CWC22, CYC1, DHRS2, DHX15, DICER1, DPM3, DPYD, EIF2AK3, EPPK1,
FBLL1, FTSJ3, FUT8, GAR1, GPT2, GRPEL1, GTPBP2, HMGA1, HNRNPUL1, IGSF1, IMP4, INF2, INTS10, L1RE1, LGALS3BP, LOC101060177, LOC105371745, LYAR, MRPL15, MRPL38, MRPL9, MRPS18A, MRPS30, MSL1, MTR,
NEDE, NEO1, NIPSNAP1, NOP56, NOP9, NT5E, NUDT21, OCIAD2, OSTC, PDF, PDHA1, PGAM5, PHKA2, PIR, PPA2, PTGES2, PYCR1, RAB14, RBM12B, RBMX, RHOF, SCRIB, SDR39U1, SEMA4B, SLC16A3,
SLC27A4, SLC30A9, SLC3A2, SLC7A5, SLFN5, SLTM, SNRNP70, SNRPA1, SNRPC, SNRPD1, SPINT1, SRSF1, SRSF7, SSRP1, STK4, STT3A, SUPT16H, SYTL1, TMED2, TMEM65, TOP1, TRIM23, TRMT6, XRN2

Lower abundance (99):
- AAMP (angio associated migratory cell protein)
- AFG2B (AAA ATPase AFG2B)
- AKT1S1 (AKT1 substrate 1)
- ANAPC7 (anaphase promoting complex subunit 7)
- AP1M1 (adaptor related protein complex 1 subunit mu 1)
- APPL1 (adaptor protein, phosphotyrosine interacting with PH domain and leucine zipper 1)
- ARL4C (ARF like GTPase 4C)
- ARRB2 (arrestin beta 2)
- ATG7 (autophagy related 7)
- ATP6V1F (ATPase H+ transporting V1 subunit F)
- ATP6V1G1 (ATPase H+ transporting V1 subunit G1)
- BAX (BCL2 associated X, apoptosis regulator)
- BCL10 (BCL10 immune signaling adaptor)
- BEND2 (BEN domain containing 2)
- BRAT1 (BRCA1 associated ATM activator 1)
- C12orf57 (chromosome 12 open reading frame 57)
- C5orf24 (chromosome 5 open reading frame 24)
- CCDC50 (coiled-coil domain containing 50)
- CDCA8 (cell division cycle associated 8)
- CDK1 (cyclin dependent kinase 1)
- CHD8 (chromodomain helicase DNA binding protein 8)
- CKAP2 (cytoskeleton associated protein 2)
- CKAP5 (cytoskeleton associated protein 5)
- CNTRL (centriolin)
- COMMD3 (COMM domain containing 3)
- COQ3 (coenzyme Q3, methyltransferase)
- COQ7 (coenzyme Q7, hydroxylase)
- CSRP2 (cysteine and glycine rich protein 2)
- CUL2 (cullin 2)
- CXCR4 (C-X-C motif chemokine receptor 4)
- DCTN3 (dynactin subunit 3)
- DEGS1 (delta 4-desaturase, sphingolipid 1)
- DLGAP5 (DLG associated protein 5)
- DPH5 (diphthamide biosynthesis 5)
- EP400 (E1A binding protein p400)
- EPS15 (epidermal growth factor receptor pathway substrate 15)
- EXOC4 (exocyst complex component 4)
- EZH2 (enhancer of zeste 2 polycomb repressive complex 2 subunit)
- FAM50A (family with sequence similarity 50 member A)
- GIGYF2 (GRB10 interacting GYF protein 2)
- GNPDA1 (glucosamine-6-phosphate deaminase 1)
- GSK3A (glycogen synthase kinase 3 alpha)
- HACL1 (2-hydroxyacyl-CoA lyase 1)
- HGS (hepatocyte growth factor-regulated tyrosine kinase substrate)
- HSBP1 (heat shock factor binding protein 1)
- INCENP (inner centromere protein)
- IRAK2 (interleukin 1 receptor associated kinase 2)
- IRGQ (immunity related GTPase Q)
- KIF1A (kinesin family member 1A)
- MAP1S (microtubule associated protein 1S)
- MASTL (microtubule associated serine/threonine kinase like)
- MKI67 (marker of proliferation Ki-67)
- MTSS1 (MTSS I-BAR domain containing 1)
- NAA40 (N-alpha-acetyltransferase 40, NatD catalytic subunit)
- NCAPH (non-SMC condensin I complex subunit H)
- NDUFA1 (NADH:ubiquinone oxidoreductase subunit A1)
- NEXN (nexilin F-actin binding protein)
- NIBAN2 (niban apoptosis regulator 2)
- NUBP2 (NUBP iron-sulfur cluster assembly factor 2, cytosolic)
- OSBP2 (oxysterol binding protein 2)
- PAK2 (p21 (RAC1) activated kinase 2)
- PARD3 (par-3 family cell polarity regulator)
- PCSK6 (proprotein convertase subtilisin/kexin type 6)
- PDXDC1 (pyridoxal dependent decarboxylase domain containing 1)
- PHF8 (PHD finger protein 8)
- PHPT1 (phosphohistidine phosphatase 1)
- PLBD2 (phospholipase B domain containing 2)
- PLCD3 (phospholipase C delta 3)
- PLCG2 (phospholipase C gamma 2)
- PLEKHO2 (pleckstrin homology domain containing O2)
- PNISR (PNN interacting serine and arginine rich protein)
- POMK (protein O-mannose kinase)
- PPFIBP1 (PPFIB scaffold protein 1)
- PRKAR1A (protein kinase cAMP-dependent type I regulatory subunit alpha)
- PWP1 (PWP1 homolog, endonuclein)
- QKI (QKI, KH domain containing RNA binding)
- QRICH1 (glutamine rich 1)
- QRSL1 (glutaminyl-tRNA amidotransferase subunit QRSL1)
- RAD23A (RAD23 nucleotide excision repair protein A)
- RBM3 (RNA binding motif protein 3)
- RNASEH2B (ribonuclease H2 subunit B)
- RWDD4 (RWD domain containing 4)
- SKIC2 (SKI2 subunit of superkiller complex)
- SNF8 (SNF8 subunit of ESCRT-II)
- SNX30 (sorting nexin family member 30)
- SPRY1 (sprouty RTK signaling antagonist 1)
- SPTA1 (spectrin alpha, erythrocytic 1)
- STAMBPL1 (STAM binding protein like 1)
- TAB1 (TGF-beta activated kinase 1 (MAP3K7) binding protein 1)
- TBC1D4 (TBC1 domain family member 4)
- TIGAR (TP53 induced glycolysis regulatory phosphatase)
- TPMT (thiopurine S-methyltransferase)
- TUBAL3 (tubulin alpha like 3)
- UBQLN2 (ubiquilin 2)
- WBP2 (WW domain binding protein 2)
- WIPF2 (WAS/WASL interacting protein family member 2)
- YEATS2 (YEATS domain containing 2)
- YTHDF3 (YTH N6-methyladenosine RNA binding protein F3)
- ZMIZ1 (zinc finger MIZ-type containing 1)

Set: NCI-H358
Link: https://cellmodelpassports.sanger.ac.uk/passports/SIDM00718
